Organism: Xenopus laevis
Source: Alliance of Genome Resources disease annotations
Evidence codes: IEA electronic annotation

Associated genes (2):
- rogdi.L (rogdi homolog L homeolog): implicated via orthology, IEA based on ROGDI (Hsa)
- rogdi.S (rogdi homolog S homeolog): implicated via orthology, IEA based on ROGDI (Hsa)

Disease: Kohlschutter-Tonz syndrome
A syndrome characterized by severe global developmental delay, early-onset intractable seizures, spasticity, and amelogenesis imperfecta that has material basis in homozygous or compound heterozygous mutation in ROGDI on chromosome 16p13.3.
Identifier: DOID:0111668
Synonyms: amelocerebrohypohidrotic syndrome; epilepsy and yellow teeth; epilepsy-dementia-amelogenesis imperfecta; epilepsy-dementia-amelogenesis imperfecta syndrome; epilepsy, dementia, and amelogenesis imperfecta; Kohlschutter's syndrome
Parent terms: is a autosomal recessive disease; is a dementia; is a epilepsy; is a amelogenesis imperfecta; is a syndrome
